Organism: Homo sapiens
Source: Harmonizome dataset GeneRIF Biological Term Annotations
Set type: biological term
Association: gene-biological term associations from literature-supported statements describing functions of genes
Measurement: association by literature curation

Genes (57):
AKT1 CTNNB1 PRKCZ OPRM1 PRKCD BIRC5 STK11 TGFB1 CDC42 ATP8B1 CD1D SLC16A1 PLD2 ITGB2 CXCL8 MAPK3 MAPK14 DNMT1 PLAAT3 APP NR0B2 AKT2 HIF1A ADAMTS4 PIK3CG
HMGB1 EGFR NOS3 VAMP2 NFKB1 STUB1 AQP9 PRKCA MAPK7 STXBP3 RELA SQSTM1 PRKCB VEGFA NOS2 CD14 ITGAM IRS1 IKBKB FSCN1 PRKCE APPL1 CXCR4 BAX NBR1
GSK3B HGF PRKCSH CCR5 TNF NFATC1 IL1B

Set: pkczeta
